Gene list: chromatin binding
Species: Homo sapiens
Database: Harmonizome dataset GO Molecular Function Annotations 2015
Description: Interacting selectively and non-covalently with chromatin, the network of fibers of DNA, protein, and sometimes RNA, that make up the chromosomes of the eukaryotic nucleus during interphase. (Gene Ontology, GO_0003682)
Link: http://amigo.geneontology.org/amigo/term/GO:0003682
Set type: molecular function

Genes (442):
ACTB, ACTL6A, ADNP, AIRE, AJUBA, ANKRD17, APBB1, APEX1, APTX, AR, ARID1A, ARID3A, ARID3C, ARID5A, ARX, ASCL1, ASF1A, ASH1L, ATAD2, ATAD2B, ATF2, ATOH1, ATRX, ATXN1, ATXN7,
BACC1, BAHCC1, BAHD1, BAP1, BARX2, BAZ1B, BCAS3, BCL6, BDP1, BEND6, BHLHE22, BRD2, BRD3, BRD4, CALCOCO1, CAMTA2, CBFA2T3, CBX1, CBX2, CBX4, CBX5, CBX7, CCNT1, CDC45, CDC5L,
CDC6, CDCA5, CDK9, CEBPB, CENPA, CENPB, CENPF, CHAF1A, CHAF1B, CHD4, CHD6, CHD7, CHD8, CIC, CITED1, CITED2, CLOCK, CRAMP1, CREB3L1, CREBBP, CRX, CTBP2, CTCF, CTNNB1, CUX1,
DDX1, DHX30, DLX1, DLX2, DLX3, DMAP1, DMRT1, DMTF1, DNAJC1, DNAJC2, DNMT1, DNMT3A, DPPA2, EBF2, EED, EGFR, EGR2, ELK1, ELK4, EOMES, EP300, EP400, ERCC6, ESR1, EYA3,
EZH1, EZH2, FAAP24, FABP1, FANCM, FLI1, FOXC2, FOXN4, FOXO1, FOXO3, GABPA, GATA1, GATA2, GATA4, GATA6, GATAD2B, GLI1, GLI2, GLI3, GMNC, GON4L, GPER1, GRHL1, GRHL2, GRHL3,
H1-0, H1-1, H1-2, H1-3, H1-4, H1-5, H1-8, H2AZ1, H3-5, HCFC1, HDAC1, HDAC2, HDAC3, HDAC7, HDGFL2, HES5, HESX1, HHEX, HINFP, HIRA, HMG20A, HMG20B, HMGA2, HMGB1, HMGB2,
HMGB3, HMGB4, HMGN1, HMGN2, HMGN3, HMGN4, HMGN5, HMGXB4, HNRNPC, HOXC13, HOXD10, HOXD13, HP1BP3, HSF1, IFT74, ING2, ING5, INSM1, ISL1, JARID2, JDP2, KAT2A, KAT6A, KDM1A, KDM5A,
KDM8, KLHDC3, KMT2A, L3MBTL1, LDB1, LEF1, LHX2, LMO2, LOXL2, LRWD1, MACROH2A1, MACROH2A2, MAZ, MBD2, MBD3, MBD5, MBD6, MCMBP, MECP2, MED1, MED12, MEF2A, MEF2C, MEIOB, MEIS1,
MEIS3, MEN1, MEOX1, MIDEAS, MIER1, MIER2, MIER3, MIS18BP1, MITF, MKRN1, MLH3, MNT, MORF4L1, MPO, MSGN1, MSH6, MTA1, MTA2, MTA3, MUM1, MYB, MYBL1, MYBL2, MYOD1, MYOG,
MYPOP, MYSM1, NANOG, NAP1L2, NCOA1, NCOA2, NCOA3, NCOA5, NCOA6, NCOR1, NCOR2, NELFA, NEUROD1, NEUROG1, NEUROG3, NFATC3, NFKB1, NFKB2, NIPBL, NKAP, NKX2-2, NKX2-5, NKX6-1, NOC2L, NOTCH1,
NPM2, NR5A1, NSD1, NSD2, NUP62, NUPR1, ORC1, PAF1, PATZ1, PAX3, PAX6, PBRM1, PBX2, PCGF2, PCLAF, PDX1, PELP1, PER1, PHC1, PHF13, PHF21A, PHF8, PITX2, PKN1, PLAC8,
POLA1, POLD1, POLE, POLG, POLQ, POLR2B, POLR3A, POLR3D, POU1F1, POU4F2, PPARG, PPARGC1A, PRDM13, PRDM8, PRIMPOL, PRKAA1, PRKAA2, PRKCB, PRMT5, PROP1, PTF1A, PYGO2, RAG2, RAN, RARA,
RBBP4, RBMX, RBPJ, RCC1, RCOR1, RCOR2, RCOR3, REL, RELA, RELB, RERE, REST, RFX4, RING1, RNF168, RNF169, RNF2, RNF20, RNF4, RNF8, RPA1, RUNX2, RUVBL2, RXRA, SAFB,
SALL1, SATB1, SATB2, SETSIP, SF3B1, SHMT2, SIN3A, SIN3B, SIRT2, SIRT6, SIRT7, SIX1, SKI, SKIL, SLC30A9, SMAD2, SMAD3, SMAD4, SMAD6, SMARCA1, SMARCA4, SMARCA5, SMARCB1, SMARCC1, SMARCC2,
SMARCD2, SMARCE1, SMC1A, SMC3, SNAI2, SNAPC4, SOX10, SOX14, SOX15, SOX2, SOX9, SP100, SP110, SP140, SP140L, SP3, SREBF1, SRF, SSBP1, SSRP1, STAG1, STAG2, STAT5B, SUPT5H, SUV39H1,
SUV39H2, SUZ12, TADA2A, TADA2B, TAL1, TCF3, TCF7, TCF7L1, TCF7L2, TDRD3, TERB1, TERF1, TERF2, TFAM, TFAP2A, TFAP2B, TGIF1, THRA, THRB, TICRR, TLE1, TLE4, TNRC18, TOP1, TOP2A,
TOP2B, TOX, TOX2, TOX3, TOX4, TP53, TP63, TP73, TPR, TRERF1, TRIM24, TRIM37, TSHZ3, TTC5, TTF1, TWIST2, UBE2T, UBTF, UHRF1, UPF1, URI1, USP3, UXT, VAX1, VAX2,
VCX, VRK1, WAC, WBP2, WDHD1, WDR82, YAP1, YBX2, ZEB1, ZIC2, ZKSCAN2, ZKSCAN3, ZNF431, ZNF541, ZNHIT1, ZSCAN20, ZZZ3
